GO term: volume-sensitive chloride channel activity
Species: Mus musculus
Database: Gene Ontology annotations
Description: Enables the transmembrane transfer of a chloride ion by a volume-sensitive channel. A volume-sensitive channel is a channel that responds to changes in the volume of a cell.
Identifier: GO:0072320
Parent terms: is a volume-sensitive anion channel activity; is a chloride channel activity
Aspect: molecular function
Evidence codes: IBA biological aspect of ancestor; IDA direct assay; IEA electronic annotation; ISO sequence orthology

Genes annotated directly (4):
- Clcn2 (chloride channel, voltage-sensitive 2): enables, ISO; IEA
- Ttyh1 (tweety family member 1): enables, IDA PMID:31138989; IBA; IEA; ISO
- Ttyh2 (tweety family member 2): enables, IDA PMID:31138989; IBA
- Ttyh3 (tweety family member 3): enables, IDA PMID:31138989; IBA
